# PIAS4

Organism: Homo sapiens
Source: miEAA, NPInter mature

microRNAs (2):
hsa-miR-137-3p, hsa-miR-324-3p
